Organism: Homo sapiens
Source: Harmonizome dataset WikiPathways Pathways 2024
Set type: pathway
Association: protein-pathway associations from curated pathways
Measurement: association by literature curation

Genes (437):
CSF3, CCND2, TCF7L2, SETDB1, MAP2K3, PIGF, WNT5A, AKT2, RPS6KB2, UHRF1, CD274, CIT, SOS1, FLT3, BTRC, INSR, WNT10A, PAK6, LATS2, MCL1, FRAT1, BAX, MAPK10, FGF20, ASXL1,
SOST, LGALS9, PRKAA2, AKT3, TEAD2, FZD7, COL4A2, NTRK1, MTOR, SFRP4, STK3, RPTOR, RPS6KB1, CDH13, HGF, RASSF2, CDK2, RB1CC1, FZD10, RPS6KA1, CXCL5, ADAMTS1, CASP1, SHC1, JUN,
ROR1, WNT10B, ITGB3, TGFA, CSF1R, MMP3, BARD1, EIF4B, PTEN, AGER, NDRG1, FLT3LG, ACTB, RASSF6, MAP2K7, AKT1S1, CDH19, MAP4K3, TSC1, MOB1B, CXCL1, VEGFC, TELO2, DKK4, SP1,
FGF21, AJUBA, CSNK1A1L, ITGAV, MET, MAP2K2, DVL3, CDH8, MAP3K10, CDH9, CDH7, SENP2, NLRP3, MAD1L1, MAP3K1, KIF23, TNIK, IL10, ITGA1, CER1, RHEB, FGF14, EFNA4, ACTA2, OGT,
ANGPT4, CDH5, MYC, CDH17, ATG13, MAP2K6, SPARC, PDGFRA, RASSF3, FGF12, WNT3A, MAPK7, ULK1, HIF1A, PRKAG1, PODXL, LAMB3, WDR5, EFNA3, PGF, HMGN1, CDH4, TEAD1, PRKAG3, KREMEN1,
NTF4, LAMA4, MAP2K4, LAMA1, PDGFB, FGF1, WNT7B, SFRP2, PRKAG2, TEAD3, WWTR1, MDK, EFNA1, ATF2, CYCS, AKT1, SOX17, COL4A6, CTNNB1, FN1, LAMC3, PIK3CG, LAMA2, NOTUM, PDGFC,
FGF18, MAX, ITGB4, EZH2, LAMC1, MDM2, CXXC4, PTK2, IL6, CDH11, BCL2, LAMA3, DEPTOR, ELK1, VGLL4, PDGFA, WNT2B, NTRK2, KIT, MAP3K9, PPARGC1A, ANGPT1, KMT2C, MAP4K4, RASSF5,
FOSL1, FGF22, PAK5, BECN1, CCL4, FZD6, DSC3, MAP3K4, CDH16, NGFR, JAK1, ITGB2, MAPK1, PIK3CA, SFRP5, CTBP1, HMGB1, CCNE1, RAF1, MAP3K5, TEK, IGF1, GSK3B, COL4A5, AMOT,
MAP3K2, BUB1B-PAK6, FLT1, CDH10, EED, IDO1, DVL2, CTBP2, FGF23, RPS6KA5, ANGPT2, MAP4K2, CDH15, FGF10, MAP2K1, EFNA2, CTNNA2, NF2, MDM4, RPS6KA3, LAMB2, MMP9, FZD9, CSNK2B, CDH18,
NTF3, WNT7A, CCL5, COL4A1, ROR2, PORCN, SERPINF1, LAMA5, ATM, ITGA4, CCL2, EGFR, MMP14, YY1, CTNNA1, ACTC1, BDNF, CSNK2A2, CDH1, MAP3K3, IGF1R, BAG2, CD47, RPS6, ACTA1,
LRP5, CSNK2A3, E2F1, FGF2, EFNA5, FZD5, VEGFB, MINK1, SLC3A2, MOB1A, FZD1, BMI1, IL1B, LIMD1, GABPA, APC, WNT6, WNT3, HCFC1, LATS1, BRCA1, LRP6, WNT1, TGFB1, PDGFD,
WNT16, TERT, FGF9, PIK3CB, BBC3, RASSF4, FGF4, CXCL12, FGFR1, CDH20, FGF19, CD44, RASSF7, FGF5, MKNK1, NGF, FLT4, ACTG1, FZD8, YAP1, SUZ12, MAP2K5, COL4A3, PHC1, EIF4G1,
ITGA6, EGF, VEGFA, MMP2, ACTG2, PDK1, MST1, LAMB1, PAK3, MAD2L1, MAP4K1, CUL1, HRAS, PDGFRB, LIN28B, FGF17, CXCL10, MAPK14, BTC, LEF1, PAK2, YWHAB, PRSS23, CHD8, SELE,
FZD2, CDH2, STK38L, MAPK9, FGF7, FGF3, AXIN1, KITLG, TRAF2, CSF1, GRB2, FGFR3, CTHRC1, TCF7L1, CREB1, CCND3, RING1, RASSF1, CDK7, WNT2, WIF1, PRKAA1, CSF2, RYK, MLST8,
MAPK3, CSNK2A1, SLC7A5, TSC2, ITGA3, PLAU, FOXO1, MEF2D, CDKN1A, CDK4, RNF2, WNT5B, SFRP1, PAK1, COL4A4, STAT1, CTNNA3, FZD3, INS, WNT4, IL34, CDH6, TP53, KDM6A, ITGA2,
DKK1, CDKN2A, PRKAB2, MAPK8, CSNK1E, ULK2, MCU, FGFR2, SAV1, IGF2, CDH3, TNNT1, WNT11, PRB1, FGF8, CDH24, TEAD4, FGF6, ATF3, DDIT3, SETD2, EPHA2, AREG, CCN2, DVL1,
LAMC2, TTI1, EIF4EBP1, BAP1, WWC1, VEGFD, CSNK1A1, MKNK2, ITGB1, FGF13, PAK4, PIK3CD, PLCB4, MAPKAPK2, FABP4, RBBP4, SETD5, MAP3K6, FGF11, DKK2, NFKB1, MAP3K11, CDH12, KDR, PRKAB1,
TCF7, BAK1, SRC, FRAT2, HBEGF, SLC2A1, PRB2, FOXM1, FGFR4, ITPR3, CCND1, CDH22

Gene list: Pleural mesothelioma
A Malignant mesothelioma originating from cells of the pleura (the thin layer of mesothelium lining the lungs). Pleural mesothelioma is the most common form of mesothelioma. (Human Phenotype Ontology, HP_0100002)
Link: https://www.wikipathways.org/pathways/WP5087.html
